# B cell, Synovium

Organism: Homo sapiens
Source: CellMarker 2.0
Tissue: Synovium
Condition: normal

Marker genes (5):
- CD79A (CD79a molecule): experiment (PMID 31061532)
- CD19 (CD19 molecule): experiment (PMID 31061532)
- MS4A1 (membrane spanning 4-domains A1): reported as CD20; experiment (PMID 20105279, 25109449, 33148884); review (PMID 33746955)
- PTPRC (protein tyrosine phosphatase receptor type C): reported as CD45; experiment (PMID 31061532)
- RALGPS2 (Ral GEF with PH domain and SH3 binding motif 2): experiment (PMID 31061532)

Cell Ontology: CL:0000236
Papers: Pathogenic, glycolytic PD-1+ B cells accumulate in the hypoxic RA joint. JCI insight 2020 (PMID 33148884) | IL-12p40/IL-23p40 Blockade With Ustekinumab Decreases the Synovial Inflammatory Infiltrate Through Modulation of Multiple Signaling Pathways Including MAPK-ERK and Wnt. Frontiers in immunology 2021 (PMID 33746955) | Flow cytometric characterization of freshly isolated and culture expanded human synovial cell populations in patients with chronic arthritis. Arthritis research & therapy 2010 (PMID 20105279) | Clock gene expression in different synovial cells of patients with rheumatoid arthritis and osteoarthritis. Acta histochemica 2014 (PMID 25109449) | Defining inflammatory cell states in rheumatoid arthritis joint synovial tissues by integrating single-cell transcriptomics and mass cytometry. Nature immunology 2019 (PMID 31061532)
